Set: Thyrotroph Adenoma
Species: Homo sapiens
Database: Harmonizome dataset DisGeNET Gene-Disease Associations
Link: https://www.disgenet.org/browser/0/1/0/C0346303
Set type: disease
Association: gene-disease associations curated from genetic association studies
Measurement: genetic association by data aggregation from genome-wide association and other genetic association studies

Genes (11):
- SST (somatostatin)
- SSTR2 (somatostatin receptor 2)
- SSTR5 (somatostatin receptor 5)
- GHSR (growth hormone secretagogue receptor)
- THRB (thyroid hormone receptor beta)
- ALB (albumin)
- PTPRF (protein tyrosine phosphatase receptor type F)
- CDH23 (cadherin related 23)
- TXNRD2 (thioredoxin reductase 2)
- TRH (thyrotropin releasing hormone)
- SHBG (sex hormone binding globulin)
